GO term: mammillary body development
Species: Bos taurus
Database: Gene Ontology annotations
Description: The progression of the mammillary body over time from its initial formation until its mature state. The mammillary body is a protrusion at the posterior end of the hypothalamus that contains hypothalamic nuclei.
Identifier: GO:0021767
Parent terms: is a animal gross anatomical part developmental process; part of diencephalon development; part of limbic system development
Child terms with annotated genes: mammillary axonal complex development (1)
Aspect: biological process
Evidence codes: IEA electronic annotation; ISS sequence or structural similarity

Genes annotated directly (1):
- FOXB1 (forkhead box B1): involved in, ISS; IEA
